# GO0003725 double stranded rna binding

Organism: Mus musculus
Source: miEAA, miRWalk GO mature

microRNAs (16):
mmu-miR-136-5p mmu-miR-149-5p mmu-miR-17-5p mmu-miR-181a-5p mmu-miR-223-3p mmu-miR-26a-5p mmu-miR-297a-5p mmu-miR-301b-3p mmu-miR-30e-5p mmu-miR-340-5p mmu-miR-34b-5p mmu-miR-362-5p mmu-miR-425-5p mmu-miR-541-5p mmu-miR-758-3p mmu-miR-9-5p
